Set: ionotropic glutamate receptor complex (GO:0008328)
Species: Danio rerio
Database: FishEnrichr library GO Cellular Component 2018
Set type: genes annotated to a Gene Ontology cellular component

Genes (45):
- cacng2a (calcium voltage-gated channel auxiliary subunit gamma 2a)
- cacng2b (calcium voltage-gated channel auxiliary subunit gamma 2b)
- cacng3a (calcium voltage-gated channel auxiliary subunit gamma 3a)
- cacng3b (calcium voltage-gated channel auxiliary subunit gamma 3b)
- cacng4a (calcium voltage-gated channel auxiliary subunit gamma 4a)
- cacng4b (calcium voltage-gated channel auxiliary subunit gamma 4b)
- cacng5a (calcium voltage-gated channel auxiliary subunit gamma 5a)
- cacng5b (calcium voltage-gated channel auxiliary subunit gamma 5b)
- cacng7a (calcium voltage-gated channel auxiliary subunit gamma 7a)
- cacng7b (calcium voltage-gated channel auxiliary subunit gamma 7b)
- cacng8a (calcium voltage-gated channel auxiliary subunit gamma 8a)
- cacng8b (calcium voltage-gated channel auxiliary subunit gamma 8b)
- dlg1a (discs large MAGUK scaffold protein 1a)
- dlg1b (discs large MAGUK scaffold protein 1b)
- dlg2 (discs large MAGUK scaffold protein 2)
- dlg3 (discs large MAGUK scaffold protein 3)
- dlg4b (discs large MAGUK scaffold protein 4b)
- erbin (erbb2 interacting protein)
- gria2a (glutamate ionotropic receptor AMPA type subunit 2a)
- gria2b (glutamate ionotropic receptor AMPA type subunit 2b)
- gria3a (glutamate ionotropic receptor AMPA type subunit 3a)
- gria3b (glutamate ionotropic receptor AMPA type subunit 3b)
- gria4a (glutamate ionotropic receptor AMPA type subunit 4a)
- gria4b (glutamate ionotropic receptor AMPA type subunit 4b)
- grik1a (glutamate ionotropic receptor kainate type subunit 1a)
- grik1b (glutamate ionotropic receptor kainate type subunit 1b)
- grik4 (glutamate ionotropic receptor kainate type subunit 4)
- grik5 (glutamate ionotropic receptor kainate type subunit 5)
- grin1a (glutamate ionotropic receptor NMDA type subunit 1a)
- grin1b (glutamate ionotropic receptor NMDA type subunit 1b)
- grin2aa (glutamate ionotropic receptor NMDA type subunit 2A a)
- grin2ab (glutamate ionotropic receptor NMDA type subunit 2A b)
- grin2bb (glutamate ionotropic receptor NMDA type subunit 2B b)
- grin2cb (glutamate ionotropic receptor NMDA type subunit 2C b)
- grin2da (glutamate ionotropic receptor NMDA type subunit 2D a)
- scrib (scribble planar cell polarity protein)
- shank1 (SH3 and multiple ankyrin repeat domains 1)
- shank2b (SH3 and multiple ankyrin repeat domains 2b)
- shank3a (SH3 and multiple ankyrin repeat domains 3a)
- shank3b (SH3 and multiple ankyrin repeat domains 3b)
- shisa7b (shisa family member 7)
- shisa8b (shisa family member 8b)
- shisa9a (shisa family member 9a)
- shisa9b (shisa family member 9b)
- si:ch1073-450f2
